GO term: meiotic spindle organization
Species: Gallus gallus
Database: Gene Ontology annotations
Description: A process that is carried out at the cellular level which results in the assembly, arrangement of constituent parts, or disassembly of the microtubule spindle during a meiotic cell cycle.
Identifier: GO:0000212
Synonyms: meiotic spindle organisation; spindle organization during meiosis
Parent terms: is a spindle organization; is a meiotic cell cycle process
Child terms with annotated genes: meiotic spindle assembly (7)
Aspect: biological process
Evidence codes: IBA biological aspect of ancestor; IEA electronic annotation

Genes annotated directly (3):
- AURKB (aurora kinase B): involved in, IEA
- KATNAL2 (katanin catalytic subunit A1 like 2): involved in, IBA
- MOS (v-mos Moloney murine sarcoma viral oncogene homolog): involved in, IEA

Further genes annotated to more specific terms (7):
DCAF13 DDB1 GOLGA2 NDC80 PTEN SKA3 WASHC5
